Dom34-Hbs1 complex
Xenopus tropicalis, Gene Ontology annotations

A protein complex consisting of one subunit known as Dom34 or Pelota that has similarity to translation termination factor eRF1, and another subunit, Hbs1, that is a GTPase with similarity to translation termination factor eRF3. The Dom34-Hbs1 complex has a role in cotranslational mRNA quality control by promoting ribosomal subunit dissociation and peptidyl-tRNA release when translation is stalled, facilitating no-go decay and nonstop decay.

Identifier: GO:1990533
Synonyms: Dom34:Hbs1 complex
Parent terms: is a protein-containing complex
Aspect: cellular component
Evidence codes: IBA biological aspect of ancestor

Genes annotated directly (1):
- pelo (pelota homolog): part of, IBA
